Organism: Homo sapiens
Source: Harmonizome dataset GO Molecular Function Annotations 2025
Set type: molecular function
Association: gene-molecular function associations from curated gene annotations
Measurement: association by literature curation

Genes (21):
PDE7A, PDE1A, PDE4C, PDE2A, PDE6B, PDE8B, PDE5A, PDE8A, PDE6A, PDE11A, PDE4D, PDE6C, PDE10A, PDE1B, PDE4B, PDE9A, PDE3A, PDE4A, PDE1C, PDE7B, PDE3B

Gene list: 3',5'-cyclic-GMP phosphodiesterase activity
Catalysis of the reaction: guanosine 3',5'-cyclic phosphate + H2O = guanosine 5'-phosphate. (Gene Ontology, GO_0047555)
Link: http://amigo.geneontology.org/amigo/term/GO:0047555
